# catecholamine biosynthetic process

Organism: Gallus gallus
Source: Gene Ontology annotations
Aspect: biological process
Evidence codes: IEA electronic annotation

The chemical reactions and pathways resulting in the formation of any of a group of physiologically important biogenic amines that possess a catechol (3,4-dihydroxyphenyl) nucleus and are derivatives of 3,4-dihydroxyphenylethylamine.

Genes annotated directly (1):
- TH (tyrosine hydroxylase): involved in, IEA

Further genes annotated to more specific terms (7):
- A0A8V0YYW8
- DBH (dopamine beta-hydroxylase)
- DDC (dopa decarboxylase)
- GATA3 (GATA binding protein 3)
- GCH1 (GTP cyclohydrolase 1)
- TGFB2 (transforming growth factor beta 2)
- THL (tyrosine hydroxylase)

Identifier: GO:0042423
Synonyms: catecholamine anabolism; catecholamine biosynthesis; catecholamine formation; catecholamine synthesis
Parent terms: is a catecholamine metabolic process; is a catechol-containing compound biosynthetic process; is a biogenic amine biosynthetic process
Child terms with annotated genes: dopamine biosynthetic process (5); epinephrine biosynthetic process (2); norepinephrine biosynthetic process (5)
